# positive regulation of intracellular protein transport

Organism: Aspergillus nidulans FGSC A4
Source: Gene Ontology annotations
Aspect: biological process
Evidence codes: IEA electronic annotation

Any process that activates or increases the frequency, rate or extent of the directed movement of proteins within cells.

Genes annotated directly (1):
- benA: involved in, IEA

Further genes annotated to more specific terms (2):
ANIA_06591, pkaA

Identifier: GO:0090316
Parent terms: is a positive regulation of intracellular transport; is a regulation of intracellular protein transport; is a positive regulation of protein transport
Regulates: positively regulates intracellular protein transport
Child terms with annotated genes: positive regulation of protein export from nucleus (2)
